Organism: Homo sapiens
Source: DisGeNET, all sources
Class: Congenital Abnormality

Score below 0.1, mostly text-mined (6):
DMP1, FGF2, FGF13, FGFR2, KRAS, NELL1

Disease: Congenital premature fusion
UMLS: C0332877
